Mucus layer
Homo sapiens, Enrichr library Jensen COMPARTMENTS

Set type: proteins located in a subcellular compartment
Resource: http://compartments.jensenlab.org/

Genes (446):
EPCAM, TACR1, SLC26A4, TMEM63C, TP53, NPY, KRT2, ZG16, KRT13, IL5, BPIFA2, ADAM8, ROS1, ITGAX, IL9, CALCA, PIGR, IL17F, BRD4, MUC20, CD79A, LGALS14, LGALS1, CHIA, IGF1,
CCL7, TFG, REG3G, LRG1, CLCA2, ADAM29, TNFSF9, EEF1A2, SERPINB1, EGF, FLNC, DNAH7, CA6, BABAM2, IL25, PYURF, RHNO1, SMOX, BEST2, ENO2, KRT18, MARCKS, MAML2, GRP, STATH,
CD1D, A2M, PHF11, ANPEP, PGC, GCNT3, CCL17, ADCYAP1, LYZ, DNASE1, GCNT1, AQP3, DMBT1, SCNN1B, SMUG1, MUC16, P2RY2, ERBB2, CD8A, BPIFA1, IFNA2, TRPM5, AGR3, ADO, HPGD,
SST, NOTCH1, NPL, IL37, OSGEP, ACE, CLDN23, VWF, PYY, FOXP3, CDX2, GMNC, IL11, IL1B, IL2, HSA-MIR-28-3P, HSA-MIR-199B-3P, SCGB3A2, DSG3, NPS, CCL24, CD86, IL17RA, OLFM4, ATP12A,
EMCN, KNG1, KRT5, TSNAX, REM1, FGF2, MAPK3, SLPI, ATOH1, SFTPC, OCLN, NKX2-1, SEM1, MUC5B, PHF13, DCLK1, VCAM1, MMP9, OR1G1, SRC, KLK4, GPR83, PDE4A, HRAS, ITK,
PITX1, PDE4B, EPGN, TSLP, CAMP, FOXA3, XK, CLCN2, AGR2, WFDC2, SLC9C1, CCL22, WDFY2, METRNL, NOS1, KIF22, TRIM37, MUC2, ALOX5, KLK11, SLC12A2, TGM2, IL10, SPMIP6, PROS1,
SLC26A3, TGFB1, SIGLEC12, UBC, CD68, ANO1, CELA3B, RAG1, CD44, VEGFA, CALM3, PMVK, BHLHA15, MUC7, TF, CCK, OMP, SERPINA3, HSA-MIR-874-3P, CFAP54, LGR5, GAST, AP1S2, HSA-MIR-875-5P, CTNNB1,
TRPV1, IL10RB, JCHAIN, AQP5, PANX2, SLC26A9, SERPINA1, TFF3, TAC1, TJP1, LTC4S, ACOT8, CBY1, KRT14, KRT20, DEFB103A, ADSL, RETN, FCGBP, CTSG, C1GALT1, CLCA1, SPRR2A, TACR2, A4GNT,
HSPD1, KRT7, CSF2, CPA5, DEFB103B, TLR2, KRAS, VIP, SAMTOR, GDNF-AS1, SCT, GP2, MUC13, PI3, ITGAE, PTGS1, CRP, PGA5, TGFA, AQP1, PTGDR2, IL6, ADRB2, AREG, SHH,
LGALS3, B4GALNT2, DEFB4A, CTSE, FOXA2, MPO, GBX1, SPOCK2, CCL26, HP, SLC22A4, ITIH4, RNASE2, CA2, POFUT1, IL17D, GKN2, PANX3, TRPM8, MUC8, GKN1, MUC4, PCLAF, SLC9A3, MUC1,
RNASE3, INS, HSPA4, PTGER4, PGF, STAT6, TGFBR2, CXCL8, SPRR1B, MMD, SCGB1A1, CD40LG, TAS2R1, CYSLTR2, CAPN9, TAS2R38, LBP, SP1, ADAM33, ST8SIA2, EDN1, TRIO, S100A8, CEACAM5, GHRL,
NIPSNAP3B, RNF217-AS1, TFF1, IL4R, SPRR2B, MUC17, POMC, ST3GAL3, MUC12, IL4I1, CSHL1, CBLIF, H2BC12, TRT-TGT3, TIPE2, CCL11, LORICRIN, TXN, SNAI2, MID1, FGF7, HAS3, EDNRB, CPED1, HRH2,
TFF2, PTGS2, C3, ZC3H12D, IL13, ITLN1, CLCA4, GLS2, ITLN2, IL33, FOXJ1, HTR7, GCG, SPDEF, CMA1, CREB1, STX2, KITLG, KRT19, RGMA, KANTR, CIRBP, SAMHD1, F9, CCL5,
CD4, EDNRA, DPP4, MYD88, CYSLTR1, OTOG, LRRC25, CAPN8, ARG1, BPIFB1, KLK1, RAB3D, PTDSS1, MAGEB1, LGALS7B, SIGIRR, OXT, PTPRC, ALDH7A1, DCXR, PNLIP, AP5M1, PPARG, DUOX1, SCNN1D,
PIP, CFTR, UMOD, ICOSLG, RETNLB, MSMB, DNAJC27, REG3A, IL17A, EPX, TLCD2, ATP4A, NOG, CALM2, SERPING1, CXCL10, SLC4A4, CFAP221, MEG8, AKT1, EGFR, GATA3, MAPK13, SELE, ARG2,
MUC5AC, OBP2A, SPICE1, RAET1E, PPY, CHGA, TNF, DDX41, HBE1, CHI3L1, MUC19, HMGA2, ST3GAL4, TLR4, HBEGF, SAA1, HMOX1, ADAM17, ICAM1, CXCL1, TBX21, CCNP, REG4, CCL2, HRH1,
HDC, LGALS7, CLDN18, TAC3, PTPRN2, SNORD52, KRT8, KLF4, IRF6, DSG1, MUC6, CALM1, MGAM, MAGEE2, B2M, IFNG, STAT3, CCR3, CA1, CAT, FUT2, CLCN3, SHPK, DRC3, VIPR1,
MAPK8, POSTN, APCDD1, UNC13B, CDH1, DEFB1, IL4, CXCR2, TLR5, MME, CCL20, CRLF2, KLK15, SLC26A6, IYD, OR2AG1, LCN1, ELANE, ALB, SFTPD, ACVRL1
